Homeobox KN domain
Homo sapiens, Harmonizome dataset InterPro Predicted Protein Domain Annotations

Link: https://www.ebi.ac.uk/interpro/entry/IPR008422
Set type: protein domain
Association: protein-protein domain associations by sequence similarity to domain signatures
Measurement: association by computational motif search

Genes (17):
HOMEZ, IRX1, IRX2, IRX3, IRX4, IRX5, IRX6, MEIS1, MEIS2, MEIS3, MKX, PKNOX1, PKNOX2, TGIF1, TGIF2, TGIF2LX, TGIF2LY
